ZNF660 (Homo sapiens): relations recorded in curated interaction databases

ZNF660 interacts with APP (IntAct) [PMID 31413325, 35914814]; DDX39A (BioGRID) [PMID 32393512]; MAP3K20 (IntAct/BioGRID) [PMID 32296183]; MYCN (BioGRID) [PMID 35013218]; RNPS1 (IntAct/BioGRID) [PMID 32296183]; SDCBP (IntAct/BioGRID) [PMID 32296183]; ZNF124 (IntAct/BioGRID) [PMID 32296183].